Organism: Homo sapiens
Source: DisGeNET, all sources
Class: Disease or Syndrome

Score below 0.1, mostly text-mined (25):
- VEGFA (vascular endothelial growth factor A)
- F2 (coagulation factor II, thrombin)
- MTHFR (methylenetetrahydrofolate reductase)
- PLXNA2 (plexin A2)
- HPSE (heparanase)
- AGTR1 (angiotensin II receptor type 1)
- SERPINC1 (serpin family C member 1)
- BCL2 (BCL2 apoptosis regulator)
- CAV1 (caveolin 1)
- COX8A (cytochrome c oxidase subunit 8A)
- CYBA (cytochrome b-245 alpha chain)
- F5 (coagulation factor V)
- HIF1A (hypoxia inducible factor 1 subunit alpha)
- LOXL1 (lysyl oxidase like 1)
- MMP2 (matrix metallopeptidase 2)
- MYP2 (myopia 2 (high grade, autosomal dominant))
- PNP (purine nucleoside phosphorylase)
- CCL2 (C-C motif chemokine ligand 2)
- TNF (tumor necrosis factor)
- TTR (transthyretin)
- VHL (von Hippel-Lindau tumor suppressor)
- ADIPOQ (adiponectin, C1Q and collagen domain containing)
- SEMA3A (semaphorin 3A)
- HPSE2 (heparanase 2 (inactive))
- PANK3 (pantothenate kinase 3)

Disease: Venous retinal branch occlusion
UMLS: C0339505
